Organism: Mus musculus (genes given as human orthologs)
Source: Harmonizome dataset MPO Gene-Phenotype Associations
Set type: phenotype
Association: gene-phenotype associations from phenotyping studies of knockout mice
Measurement: association by various assays depending on phenotype

Genes (1):
ESR1

Gene list: abnormal cremaster muscle morphology
any structural anomaly of the thin layer of skeletal muscle that envelops the spermatic cord and testis of most male mammals in a series of loops; it is a continuation of the obliquus internus, arising from the inguinal ligament and inserting into the crest of the pubis and into the sheath of the rectus abdominis; it is innervated by the genital branch of the genitofemoral nerve and functions to draw the testis up toward the superficial inguinal ring in response to cold or to stimulation of the nerve; in females it is represented by only a few muscle loops that envelop the round ligament of the uterus (Mammalian Phenotype Ontology, MP_0011833)
Link: http://www.informatics.jax.org/searches/Phat.cgi?id=MP:0011833
